Relations of Homo sapiens ABCC2 in curated interaction databases, through Pathway Commons

ABCC2 interacts with AP2M1 (BioGRID) [PMID 31316180]; ATP6V1B1 (BioGRID) [PMID 22939629]; ATP6V1E1 (BioGRID) [PMID 22939629]; AZIN1 (IntAct/BioGRID) [PMID 21988832]; B4GAT1 (BioGRID) [PMID 33961781]; CACNG2 (BioGRID) [PMID 33961781]; CANX (HPRD) [PMID 12222674]; CHCHD2 (BioGRID) [PMID 22939629]; CLTC (BioGRID) [PMID 31316180]; CYP26B1 (BioGRID) [PMID 33961781]; EEF1A1 (BioGRID) [PMID 22939629]; EIF4A1 (BioGRID) [PMID 22939629]; FFAR1 (BioGRID) [PMID 33961781]; HNF1A (BIND) [PMID 14988562]; HNF4A (BIND) [PMID 14988562]; HNRNPDL (IntAct/BioGRID) [PMID 30021884]; HSPA4 (BioGRID) [PMID 21059598]; JUP (BioGRID) [PMID 22939629]; KCNE3 (BioGRID) [PMID 33961781]; KRAS (BioGRID) [PMID 30639242]; LAIR1 (BioGRID) [PMID 33961781]; LGALS3 (BioGRID) [PMID 33961781]; LGALS9 (BioGRID) [PMID 33961781]; MCPH1 (BioGRID) [PMID 21988832]; MMGT1 (BioGRID) [PMID 22939629].
ABCC2 interacts with MRPL10 (BioGRID) [PMID 22939629]; MRPL23 (BioGRID) [PMID 22939629]; MRPL24 (BioGRID) [PMID 22939629]; MRPL37 (BioGRID) [PMID 22939629]; MRPL57 (BioGRID) [PMID 22939629]; MRPS26 (BioGRID) [PMID 22939629]; MRPS28 (BioGRID) [PMID 22939629]; MRPS35 (BioGRID) [PMID 22939629]; NDUFA10 (BioGRID) [PMID 22939629]; NDUFA2 (BioGRID) [PMID 22939629]; NDUFA9 (BioGRID) [PMID 22939629]; NDUFB9 (BioGRID) [PMID 22939629]; NDUFS8 (BioGRID) [PMID 22939629]; NFKB1 (IntAct/BioGRID) [PMID 21988832]; NHERF1 (BioGRID/HPRD) [PMID 12615054, 25163515]; NHERF4 (BioGRID/HPRD) [PMID 12615054]; ONECUT1 (BIND) [PMID 14988562]; OPALIN (BioGRID) [PMID 33961781]; OXA1L (BioGRID) [PMID 22939629]; PDZK1 (BioGRID/HPRD) [PMID 10496535, 21059598]; PICALM (BioGRID) [PMID 22939629]; PIGH (BioGRID) [PMID 33961781]; PRKD2 (BioGRID) [PMID 30652415]; PRR3 (BioGRID) [PMID 22939629]; PTRH2 (BioGRID) [PMID 22939629].
ABCC2 interacts with RAB11B (BioGRID) [PMID 22939629]; RAB14 (BioGRID) [PMID 22939629]; RAB31 (BioGRID) [PMID 22939629]; RDX (BioGRID/HPRD) [PMID 12068294, 25163515]; S1PR4 (BioGRID) [PMID 33961781]; SHANK3 (BioGRID) [PMID 21988832]; SLC30A5 (BioGRID) [PMID 22939629]; SOX2 (BioGRID) [PMID 34732716]; SSR1 (BioGRID) [PMID 22939629]; SYNJ2BP (BioGRID) [PMID 22939629]; TCIRG1 (BioGRID) [PMID 22939629]; TMEM9B (BioGRID) [PMID 33961781]; TOMM20 (BioGRID) [PMID 22939629]; TOMM22 (BioGRID) [PMID 22939629]; TOMM70 (BioGRID) [PMID 22939629]; TUBB3 (BioGRID) [PMID 21059598]; UBQLN1 (IntAct/BioGRID) [PMID 21988832]; UQCRFS1 (BioGRID) [PMID 22939629]; VAMP2 (BioGRID) [PMID 22939629]; ZDHHC12 (BioGRID) [PMID 33961781]; ZRANB1 (BioGRID) [PMID 35944360].